# Embryonic Lethality Between Somite Formation And Embryo Turning, Incomplete Penetrance MP:0011107

Organism: Mus musculus
Source: Enrichr library MGI Mammalian Phenotype Level 4 2024
Set type: genes associated with a phenotype
Resource: http://www.informatics.jax.org/

Genes (19):
- Stim1 (stromal interaction molecule 1)
- Ctdnep1 (CTD nuclear envelope phosphatase 1)
- Myl1 (myosin, light polypeptide 1)
- Slc34a2 (solute carrier family 34 (sodium phosphate), member 2)
- Rgs4 (regulator of G-protein signaling 4)
- Eef1e1 (eukaryotic translation elongation factor 1 epsilon 1)
- Bcas3 (BCAS3 microtubule associated cell migration factor)
- Gne (glucosamine (UDP-N-acetyl)-2-epimerase/N-acetylmannosamine kinase)
- Fgfr1 (fibroblast growth factor receptor 1)
- Cops6 (COP9 signalosome subunit 6)
- Ilk (integrin linked kinase)
- Kmt2b (lysine (K)-specific methyltransferase 2B)
- Med1 (mediator complex subunit 1)
- Lig3 (ligase III, DNA, ATP-dependent)
- Nhlrc2 (NHL repeat containing 2)
- Pdcd10 (programmed cell death 10)
- Tnnt2 (troponin T2, cardiac)
- Fgl2 (fibrinogen-like protein 2)
- Smad4 (SMAD family member 4)
